MP:0005425 increased macrophage cell number
Mus musculus, Enrichr library MGI Mammalian Phenotype 2017

Set type: genes associated with a phenotype

Genes (54):
Plat Inpp5d Rag1 Prox1 Cd200 Ptpn2 B3gnt6 Il18 Pax5 Runx1 Tgm2 Irf8 Ppt2 Ptpn6 Hr Sftpd Sumf1 Nfkbia Mir122 Cd59a Prkdc Lsp1 Rad50 Mpz Pla2g15
Ikzf1 Jak3 Adgrf5 C4a Lilrb4a Mefv Npc1 Il2rg Lep Spp1 Ccr4 Slc29a3 Trgj2 Litaf Sirt7 Nfkbib Cnn2 Lyn Dck Nfe2l2 Asl Usp21 Tnfaip3 Klf15 Mmp9
Lcn2 Relb Cyp19a1 Mfap2
